KRTAP13-3 (Homo sapiens): relations recorded in MSigDB transcription factor motif sets

KRTAP13-3 has its expression controlled by CRX.